Murexia naso: curated Gene Ontology annotations
Source: UniProt-GOA
Evidence codes: ISS sequence or structural similarity

mitochondrial inner membrane (cellular component, GO:0005743)
- MT-CYB (Cytochrome b): located in, ISS
